GO term: transverse filament
Species: Homo sapiens
Database: Gene Ontology annotations
Description: A structural unit of the synaptonemal complex that spans the regions between the lateral elements and connects them.
Identifier: GO:0000802
Parent terms: is a cellular anatomical structure; part of synaptonemal complex
Aspect: cellular component
Evidence codes: IBA biological aspect of ancestor; IEA electronic annotation

Genes annotated directly (1):
- SYCP1 (synaptonemal complex protein 1): is active in, IBA | located in, IEA
